Organism: Homo sapiens
Source: Gene Ontology annotations
Aspect: biological process
Evidence codes: IBA biological aspect of ancestor; IEA electronic annotation; ISS sequence or structural similarity

Genes annotated directly (7):
- CDH2 (cadherin 2): involved in, ISS; IEA
- NLGN1 (neuroligin 1): involved in, ISS (occurs in presynaptic active zone; occurs in neuron; occurs in dendrite); ISS
- NRXN1 (neurexin 1): involved in, ISS
- SYN1 (synapsin I): involved in, IBA
- SYN2 (synapsin II): involved in, IBA; IEA
- SYN3 (synapsin III): involved in, IBA; IEA
- SYNDIG1 (synapse differentiation inducing 1): involved in, ISS; IBA; IEA

Genes annotated directly: involved in, IEA (6):
- BSN (bassoon presynaptic cytomatrix protein)
- CTBP1 (C-terminal binding protein 1)
- CTNNB1 (catenin beta 1)
- PCLO (piccolo presynaptic cytomatrix protein)
- RAB3A (RAB3A, member RAS oncogene family)
- SCRIB (scribble planar cell polarity protein)

GO term: synaptic vesicle clustering
The process that results in grouping synaptic vesicles in presynaptic structures.
Identifier: GO:0097091
Parent terms: is a synaptic vesicle localization; part of synaptic vesicle cycle
